# endosome lumen

Organism: Sus scrofa
Source: Gene Ontology annotations
Aspect: cellular component
Evidence codes: IEA electronic annotation; ISS sequence or structural similarity

The volume enclosed by the membrane of an endosome.

Genes annotated directly (6):
- CD63 (CD63 molecule): located in, IEA
- CTSD (cathepsin D): is active in, IEA
- LRP2 (LDL receptor related protein 2): located in, IEA
- NGF (nerve growth factor): located in, IEA; ISS
- PRF1 (perforin 1): located in, IEA
- PTPN1 (protein tyrosine phosphatase non-receptor type 1): is active in, IEA

Identifier: GO:0031904
Parent terms: is a intracellular organelle lumen; part of endosome
